Organism: Gallus gallus
Source: Gene Ontology annotations
Aspect: biological process
Evidence codes: IEA electronic annotation

Genes annotated directly (1):
- CDT1 (chromatin licensing and DNA replication factor 1): involved in, IEA

GO term: mitotic pre-replicative complex assembly
Any pre-replicative complex assembly involved in mitotic cell cycle DNA replication.
Identifier: GO:1902985
Synonyms: nuclear pre-replicative complex assembly involved in mitotic cell cycle; pre-replicative complex assembly involved in mitotic cell cycle DNA replication
Parent terms: is a pre-replicative complex assembly involved in nuclear cell cycle DNA replication; is a mitotic cell cycle process; part of mitotic DNA replication
